Organism: Homo sapiens
Source: ChEA3 tissue library, lymphatic
Content: genes co-expressed with the factor in samples of this tissue

Co-expressed genes (300):
FBXL7, ERG, TBX18, PRRG1, EHD2, TINAGL1, BCAR1, MTUS1, TBX1, WWTR1, DAG1, SH3D19, RHOJ, MANSC1, CAV2, PCDHGB7, ADGRL4, NR2F2, PCDHGA2, NHSL1, SOX18, CALU, SEPTIN10, TJP1, ANKS1A,
B4GALT5, TSPAN18, ITSN1, VAMP3, SGIP1, NID1, RDX, AMOTL2, CYB5R3, DDAH1, CD34, LOX, APP, FNDC3B, DNAJB4, ITGB1, ASPH, NACAD, NRARP, SORBS2, CPNE2, SLC30A3, PARVA, GNG12, SCNN1B,
JCAD, MYZAP, TMEM88, RBMS2, MFAP2, PALMD, TULP3, FABP5P7, SCHIP1, ANXA5, SYNPO, QKI, ECSCR, ARHGAP23, RP11-101E5.7, RAB5C, FERMT2, AFAP1, GPRC5B, TNFRSF21, ABI3BP, WFS1, VKORC1L1, ARAP3, PLBD2,
DAB2, CAMSAP2, STS, ANO6, NYAP1, TM4SF1, TIMP2, ARHGAP21, CIMAP1D, UACA, RAI14, CDH5, TCF7L1, MYCT1, ARHGEF15, KIF1C, SPNS2, BMP4, MCFD2, SHISA4, PDLIM5, AC009336.19, HOXD10, S100A16, FBLIM1,
TPM4, CAV1, NGF, PPARG, LRP11, ITGA6, MDFI, A4GALT, RBFOX2, C8orf48, MID1, TCF15, GIPC3, RASSF8, COLEC12, CDK2AP1, DIPK2B, TGFBR2, PTPN21, CTD-2135J3.4, MET, RP11-174O3.1, KIF17, HOXD9, RPL6P27,
EFNB2, CCNYL1, TEAD2, CLEC14A, FOXC2, CTDSPL, BMPR2, ASAP2, VN1R110P, NOVA2, NUDT4, GS1-184P14.2, ZNF423, CDH13, LATS2, PTMS, RP11-395L14.13, PDIA5, GPR4, AC009065.1, TJP2, SHB, PON2, CAVIN1, NFE2L1,
NHSL2, SIRPA, EEA1, HOXD1, RP13-444K19.1, FTH1P15, CD9, LAMP3, LRCH2, NXN, PRSS23, CD276, CRIM1, RPSAP73, SNRPEP4, BCAR1P2, ARHGAP29, MBNL2, GOLIM4, GSTT2, STX12, HHIP, RPL13AP5, C1orf115, CNN3,
SUMO1P4, CACNG6, HOXA2, EMCN, IGF2BP2, PSMD12P1, FAM171A1, EPB41L2, KCTD12, RP11-403B2.10, HMGA1P1, CTNND1, LEPR, FKBP9, EFEMP1, ACSS2, FSTL1, DMTN, NRG3, ARPIN, TMEM255B, FGD5, CXADR, TGFB2, HOXB8,
RP11-322E11.6, RP11-212D19.4, EDN1, REXO2, PDGFB, TUBB6, DLC1, CKAP4, RAC1, RPS26P6, CALD1, RUNX1T1, SEMA3G, PRCP, LEPROT, ARHGEF17, LIMA1, ABBA01000934.1, PCGF2, PODXL, ZNF521, SAMD4A, NDRG4, ATP6V1G3, PARD3B,
MXRA7, MSRB3, RAPH1, RPL37P6, DOCK6, RP11-466H18.1, FLRT2, GALNT1, ANXA2, AFDN, CLDN11, PROX1, TUBB2BP1, NR2F1, ASAP1, STATH, WWC2, HSP90AB2P, COX6A1P2, C1orf198, RP11-548K12.10, PCDHGA9, RP3-399J4.2, SEPTIN8, AADAT,
EOGT, COX20P1, CGNL1, FABP5P10, SPOCK1, HSPE1P3, PPIC, GABRE, APLP2, SNX7, RP11-386G11.11, PALM, TACSTD2, JAG1, THSD4, TWSG1, CCDC149, RP11-760D2.7, SASH1, MSANTD3, ZFPM2, MAGI1, YES1, CPD, CNRIP1,
AC104843.3, FAM114A1, PTTG1IP, F11R, BMX, COL4A2, MRPL50P2, HOXD11, PCDHB6, BCL6B, PEA15, LIMS1, CHCHD4P4, RP11-564C24.1, ZDHHC3, RHOT1P3, TPST1, COL4A1, RIN2, TNFAIP1, FEZ2, PTPN14, SRPX, ANO10, LINGO1

Transcription factor: EPAS1 (endothelial PAS domain protein 1)
